Organism: Homo sapiens
Source: Harmonizome dataset GeneRIF Biological Term Annotations
Set type: biological term
Association: gene-biological term associations from literature-supported statements describing functions of genes
Measurement: association by literature curation

Genes (34):
ADM, BIRC5, CXCL10, CXCL11, CXCL9, EPO, FASLG, GUSB, HAMP, HIF1A, HMGB1, IGFBP6, IL1A, IL1B, IL6, IL6ST, KCNMA1, KNG1, LCN2, MYOC, NFKB1, OPTN, PML, PSMD1, SCG2,
SERPINF1, SLC23A1, SLC23A2, SMAD7, SPP1, TGFB2, TNF, TTR, VEGFA

Set: humor
